Organism: Homo sapiens
Source: Harmonizome dataset GAD Gene-Disease Associations
Set type: disease
Association: gene-disease associations curated from genetic association studies
Measurement: genetic association by data aggregation from genome-wide association and other genetic association studies

Genes (7):
- MTRR (5-methyltetrahydrofolate-homocysteine methyltransferase reductase)
- PRDX2 (peroxiredoxin 2)
- GSTM1 (glutathione S-transferase mu 1)
- GLRX (glutaredoxin)
- GSTT1 (glutathione S-transferase theta 1)
- AS3MT (arsenite methyltransferase)
- CYP17A1 (cytochrome P450 family 17 subfamily A member 1)

Gene set: arsenic
